Organism: Drosophila melanogaster
Source: FlyBase phenotype annotations (phenotypic class, or the anatomical structure affected)

Genes whose perturbation gives this phenotype (1):
- hoip (hoi-polloi): hoip<1> (embryonic stage) PMID:26293307

Further genes annotated to more specific terms (5):
- ab (abrupt)
- nau (nautilus)
- Poxm (Pox meso)
- rho (rhomboid)
- slou (slouch)

Phenotype: muscle cell of dorsal oblique muscle 3
Any muscle cell (FBbt:00005074) that is part of some dorsal oblique muscle 3 (FBbt:00059135).
Identifier: FBbt:00110236
Synonyms: DO3 muscle cell
Parent terms: is a dorsal oblique muscle cell; part of dorsal oblique muscle 3
Child terms with annotated genes: muscle cell of A1-7 dorsal oblique muscle 3 (5)
